# dopachrome isomerase activity

Organism: Sus scrofa
Source: Gene Ontology annotations
Aspect: molecular function
Evidence codes: IBA biological aspect of ancestor; IEA electronic annotation; ISS sequence or structural similarity

Catalysis of the reaction: L-dopachrome = 5,6-dihydroxyindole-2-carboxylate.

Genes annotated directly (2):
- DCT (dopachrome tautomerase): enables, IEA; ISS; IBA
- MIF (macrophage migration inhibitory factor): enables, IEA; ISS

Identifier: GO:0004167
Synonyms: dopachrome delta-isomerase activity
Parent terms: is a intramolecular oxidoreductase activity, transposing C=C bonds
